# female reproductive gland (part 2 of 2)

Organism: Homo sapiens
Source: TISSUES (Jensen lab), knowledge channel; confidence from 1 to 5
Aspect: BrendaTissueOBO

Genes annotated directly: confidence 4, UniProtKB-RC, continued:
FAM53A, TRIM16, ATPSCKMT, RFPL4B, SMARCAL1, GIMAP7, EID3, TMEM237, DEFB107B, RAB27A, KNSTRN, CRISPLD2, TMEM266, NUP43, PPP1R14C, TSPYL2, ITPRIP, FRMD4B, TMEM97, SIAH1, PPEF1, COQ10A, AZGP1, ARFGAP3, TOP3A,
PPP1R35, ZFYVE27, ZNF184, ATP6AP1, RAB18, DHDDS, ARHGEF10, EGFLAM, AFF2, BACC1, CEBPZ, MIS18BP1, OR10AD1, MKS1, THBS2, LPCAT4, CCDC107, RBM10, RPL36A, P2RY14, PRSS38, DSTN, NPAT, DSN1, RPS23,
MAP3K12, ACTR10, BARHL1, SNRNP70, KAT5, TEX101, ADGRA2, ETNK2, SIRAL2, NFYA, FER, ZNF14, SERPINB5, CKAP2, DEK, RCOR3, RPL41, LIPE, PGAP4, LINC02903, RHOXF2, KMT5B, OR6Q1, MBD6, GDF5-AS1,
RGS19, NLRC5, NPC2, JARID2, SPATA7, SERTAD3, A1BG, DNAAF1, CTPS2, LBX1, ZMYND10, CLTCL1, ANO10, ACTR6, ZBTB45, ZNF106, SCNN1B, HSPA12B, RSPO2, ATL2, ACTL8, FUT4, ATG10, C1QTNF9, DAP3,
CERS3, PDZRN4, RABEP2, ANKEF1, IL15, NOL9, SLC46A2, MAK, GTF2H2C, CBX1, HASPIN, GSG1, ASAP3, FAM8A1, CDKN2C, ARHGAP5, TMPRSS12, PLA2G6, ASCC3, OR13C5, FAIM, PLEKHM2, TAF5, RIPOR1, BOLL,
ANHX, CCZ1, TIMP1, MINDY3, CDC42BPA, PDXDC1, TMEM132C, ATG16L1, DRC7, LDLRAD4, CXCR3, KANSL3, TAOK2, TKTL1, TEKT1, SOX30, SAYSD1, ATP10A, FBXO11, ZBTB39, RAB11FIP5, GALNT14, FSCN1, MLL4_HUMAN, DFFA,
CEP135, CLDN12, PNMA2, THOC2, CDC7, FAF1, DCT, USP34, ZNF436, ZNRF4, RPL37, TAF9, SKAP2, SLCO1B1, KRT19, GPC5, CAPN11, LCA5, GJA4, STAM2, ZNF658, EPHA10, XPC, PRAME, PRKCZ,
CSPP1, GXYLT1, VARS2, XYLB, ADAD2, IPO11, FAM163A, TAF1L, CBLL2, ARHGAP33, LGR6, POC1A, ZNF431, HDAC4, RTCB, TEX13A, RUFY3, CETN2, PNPLA6, RNF144B, XPO1, ABCC11, SMARCAD1, MAU2, PARN,
ZNF524, NEK10, ZNF513, UBE3D, NOD1, ZNF257, ZNF696, DOC2A, SPMIP6, ALDH3A2, ATP5PO, CEP57, APOL3, ZBTB17, FBXO24, OSR2, GOLGA5, PAXIP1, ZNF782, GALM, ZNF439, EFHC2, SUPT6H, MAEL, SLC22A14,
ACSS1, COMP, STK33, NKAP, RGPD2, PRUNE1, HSF2BP, NHLRC3, MORF4L1, ZNF443, PLXNB2, FASTKD1, GARIN4, TTLL10, DEFB121, GPRC5D, RGPD5, C19orf18, MYO1D, NRIP1, SLC16A1, KLF7, ATAD2, FAXC, MYEF2,
TELO2, SEC31B, LYZL2, OR2L2, PIP5K1B, RORA, UBE2D2, CLEC10A, WIPI2, RHOT1, NBPF9, SLC6A8, DNHD1, C1QTNF6, TBC1D4, FTHL17, POLR2K, ZNF705B, MUCL1, SMG7, CHMP7, ZNF507, CDK10, POLL, MTCH1,
KNTC1, RAG2, OVOL2, DIS3L2, C2orf66, TRIM45, KMT5A, PMFBP1, TLK2, LYPLA1, ALDH9A1, NCAM2, COBLL1, SPAG9, EPHX1, ZSCAN5A, DDX3Y, NCAM1, SPATA21, NEU3, GCLC, MAGT1, DNAJB1, SLC7A7, SYNE2,
DAZ3, BAGE5, CBLL1, CFAP74, UNC119, PLAAT3, SBNO2, PTP4A1, DCAF12, TLCD5, SRSF1, ZNF607, CDH2, EPS8, CDNF, STPG1, KANK1, HNRNPDL, ADD1, ASNS, OR5A2, ULK3, DPP8, TSSK1B, PPM1N,
ZNF451, ACVR2A, ANKRD34A, ZBTB10, UNC80, MAP4K3, RNASEH1, CLPX, GET4, ELMO2, CST8, ZNF843, VPS13A, PDZRN3, SDK2, GOLGA7, SLC66A2, WDR24, H2AC25, SOS1, TERB1, ZPBP, FAM187B, QTRT2, OR52K1,
INHBA, TCTN1, SH2D6, LIAT1, SERP1, SLC9C2, ACTR5, CDY2A, EGR2, SPTSSB, METTL23, AKAP13, SPINK2, MAST2, ADO, DDX25, NSUN7, DPY19L1, TBCA, NUF2, EIF2B3, GPR157, FOXJ1, KRT4, HP,
NPY1R, DENND2B, TKTL2, NR1H2, STK40, DNMT3A, SAP130, KLHDC10, KHDRBS3, ARL15, Q02387_HUMAN, MIER1, PLXDC2, SCYL3, BBX, CYLC1, TRIM22, OLIG3, GLUD2, ZNF571, MB21D2, ACTG1, KIF24, QRSL1, ECM1,
SAXO6, CCNL1, DUSP7, THRB, FAM81B, PPM1K, NETO2, KCTD3, IGFBP2, BLTP2, SPATA19, ZNF318, PRKG1, FLYWCH1, CYP11A1, CHFR, TNFRSF8, PELI1, ARMC9, TMEM78, ACYP1, BTRC, SPAG5, APOBEC4, DNAJB12,
ZNF547, PHLDB2, RNF185, DOK7, SMUG1, SHC4, LMCD1, TMEM179B, ST6GALNAC2, ZNF230, SETD4, APLP2, MADD, DENND6B, SPATA32, COG5, PTPDC1, SNX14, ZBTB6, NDUFB10, TUBE1, SLC10A6, SLC16A10, RANBP17, MKRN1,
CRAMP1, HID1, CEP112, CEP95, GCNA, ESR1, NT5C1B, CDY1B, PIP4P1, PGK1, BACE2, PHB1, OR4M2, CHAF1A, DNAI1, RABEPK, ELMO1, CES2, PRKAG1, GPS1, ACE, RSPH6A, MYO7B, IFNAR1, ERAL1,
TMEM245, NUB1, KDM4B, TJP2, SPRTN, FAM133B, CXCL1, C2orf69, FHL1, ZNF711, CLCN2, KPNA1, TCTN3, SDF2L1, POU2F3, PHF7, FGF22, PMPCA, OR52I2, ZMYM2, C1QBP, ATPAF2, SARS1, SYTL2, CABLES1,
HLF, MUC19, CCDC146, B3GALNT2, SCARF1, HSP90AB1, IFT74, RNMT, VEZT, AATF, WDR35, PCYT2, TDRD3, GASK1A, ZDHHC17, MFSD8, LTN1, MYNN, FABP7, VSIG10, HSPA4L, MFAP3L, SENP6, SLC7A6OS, CDKAL1,
MANSC1, OR2M3, PFKFB4, MRPL51, RBSN, NDUFAF3, ZNF700, RAB5B, ROGDI, MAX, GGT6, MORC2, EPC2, PRRT2, AP3M2, KRT10-AS1, SLC25A3, ZNF551, TPM4, CRYBG3, HCCS, CHDH, MYO9A, ZP4, NIT2,
PFN4, PPP3CB, F8WBD0_HUMAN, ABCA5, ADD3, PTPN12, RYK, PRKACB, AGXT2, HINFP, OTOG, COLEC11, ZNF107, DBNL, RCAN3, ZBTB32, BCKDHB, RPL17, SMYD2, MROH7, NOD2, SLC2A14, SUN1, TOLLIP, DCAF6,
MED22, CACYBP, ZNF490, SLC2A9, ATP6V1H, COPB1, GARIN2, MAN2A2, OR6B1, SPACA4, ISG20L2, ZWILCH, OR1C1, SLC25A4, FOXD4L1, ATP1A2, FAM76B, DDX43, DCDC1, SPATA4, ZBTB21, CIMAP1A, GNA12, ARRDC4, KATNBL1,
ZNF610, WDR13, MRPL33, POC1B, RASL12, BMPR1A, SCRN2, PPP2R5C, MRPS31, REXO4, SUFU, VPS50, CRISPLD1, TMEM67, THAP8, MED29, ZNF768, ZNF474, RFX7, INTS11, EIF4G3, SUMF2, TSPAN3, ALDH5A1, BAZ2A,
USP26, ZDHHC19, ANGPT4, GPRASP2, NUMB, CCDC39, AGBL3, KRTAP21-3, COXFA4L3, TSC1, ENSA, DENND6A, SMG8, F2, POM121, RGS11, ORMDL3, OLFML2B, CDKN2AIP, MARF1, CLEC1B, CNOT8, TSSK4, SPAM1, LCMT1,
SMC4, SPACA5B, FYCO1, ZNF726, RXFP4, TTI1, MSTO1, POGLUT3, C9orf57, ERLIN2, TBC1D15, TSR3, CHURC1-FNTB, RPS6KL1, HPN, ESR2, CFAP221, CATSPERD, EDRF1, FYTTD1, FEZF1, ST7, ZNHIT6, PEMT, PROKR2,
SLCO6A1, POLR1A, TP53TG5, RFX2, TACC2, SNW1, NSUN6, ACSBG1, KIF9, ZCCHC4, ARFGAP2, FRYL, IGDCC3, NPHP3, ARMH4, GDF7, TARM1, ZNF333, TMEM25, TEX38, FGFBP1, NICN1, HAUS7, AUH, FIP1L1,
DUSP28, PARP9, SLC24A4, ATXN10, FBXL19, MR1, DYNC2H1, UNC93A, C19orf12, UBTD2, ERAP1, DUSP19, IL1RAPL1, H3-3A, ARMC10, TEX14, DBN1, CLEC2D, ZNF223, FZD2, KIRREL1, HIBADH, AMFR, EIF4ENIF1, EFHB,
BBS5, PNMA3, ADCK5, SMNDC1, GSTM2, EXTL3, TMEM116, GPX4, TNPO3, ULBP1, MGA, BRD4, NUP155, PAIP2, RALGPS2, HERPUD1, B4DLE8_HUMAN, PUS1, LRRC37A3, J3QL51_HUMAN, GGA2, RANBP9, RPGRIP1L, DPT, TEKT3,
HSPB9, RPL3, CCDC9B, H2BC6, CSTF2T, ATP8A2, SDR42E1, PMAIP1, ARMC12, DDX10, GSC, EGLN3, CARF, OR10J1, AGMAT, HCFC1, SMIM20, FGFR4, SOX9, ACBD3, H2BC10, ZNF543, EML3, NMU, ANO1,
IZUMO1, RBPJ, WNT7A, SEC23A, KANSL1, TFDP2, CEP76, NOSTRIN, TSPAN5, MCUR1, COASY, DEDD, DEFB127, PLAAT4, ZFY, DCAF11, VPS35, DRC11, CCDC181, MRPL4, KSR2, BECN1, SUPT4H1, ATG4D, ALG13,
SEC16B, VPREB3, OR4C13, SEPTIN6, SLC25A32, MIER3, PLCB1, SHISA2, SERPINA1, PEX11G, TNFRSF10A, DMRT1, EYA4, LPAR1, TGIF2LX, HCFC2, FRK, UBXN7, SECISBP2L, PPP1R36, ASAH1, GLT8D1, AMBRA1, DDX28, PASD1,
A8K613_HUMAN, ZNF846, LHCGR, ZBED2, DNAH8, CYREN, VMP1, SZT2, CH25H, MAP7D2, SSMEM1, RBAK, PDCD6, NLRP4, ZNF225, RNF4, LYAR, EIF5B, SEMA3C, GPBP1, ARHGEF26, NSRP1, LYZL1, CACUL1, SPATA22,
TMEM209, ZNF568, PABPC3, ZNF181, GPS2, ZNF668, ZNF395, ZDHHC12, RAPGEF1, SLC30A2, PTGES3, OR5A1, NUP42, WASHC4, PIK3C2B, PTPRR, RFC4, TEX12, PPP2R2C, PP2D1, ZNF302, ECE2, ENGASE, ZHX3, RFX4,
SPATS2, ADAM21, DCUN1D3, ZDHHC13, SNAI1, RAD17, ZNF709, SLC67A2, KLF5, RNF144A, SEPTIN10, DIAPH3, DEUP1, ABCB5, TBC1D3F, CCNA1, GTF2I, N4BP3, RPL14, TNFRSF10B, PRKD1, TBC1D10A, ATP9B, SLC36A1, KIF3B,
EGR3, KRTDAP, ACE2, TXNDC12, MAP2K4, FAR1, EIF5, MLST8, ZCCHC7, F11R, TSEN15, BRAP, ZFYVE9, AHCY, PHC3, ADAM20, DGKD, SPZ1, INTS3, SIRPG, PAQR3, CMTR1, HLTF, DAB2, TSPAN1,
RNF135, EXOC1, SENP5, SPRED2, COX7B, NCEH1, NECAP2, PES1, IGSF10, GNAI2, ZNF25, SH3D19, TM2D1, ACR, BPIFB2, MAGED1, SPATA31D1, XRN2, MRPL43, RGL2, ADCY10, DHX32, FXYD3, TBPL1, NLRC4,
PNMA1, KPNA2, RAB3D, ARMCX3, ECD, ITFG2, RBCK1, SLC19A1, ARHGAP8, SDHC, SPDYE1, ZC2HC1C, LSMEM1, AJUBA, GPRIN1, FUT7, MLLT3, HOXB4, TP53TG3, ST6GAL2, PPP2R5A, PIAS2, SLC25A30, UBL4B, RAD50,
LRRC41, TMEM42, SLCO3A1, MATN2, CNNM3, DRG1, OR6F1, THAP6, KRTAP5-9, CDK19, R3HCC1L, KRTCAP2, ESYT3, STIP1, PSAPL1, RDH5, LONRF1, PRDX6, CNTROB, MAMLD1, SIGMAR1, KIFC3, ELL2, RFFL, KIAA0586,
ZNF667, PPP2R1B, GEM, SCD, ZNF480, IPO13, TBCD, OR5C1, HSDL2, AP1M2, DNAJA1, GLRX5, SIPA1L2, FBXO15, MAK16, REN, UBAP2, RBM34, AK9, PRKACG, LARP1B, GTPBP4, GADL1, OR7C1, ASIC1,
RHPN2, KCNT1, DUSP4, GKAP1, ARHGAP19, ZSCAN31, HYLS1, TWSG1, ELOVL5, UPK1B, IMP3, C1GALT1C1, STK36, OR1E1, ROBO4, CEND1, APMAP, RPS5, COPB2, NFKBID, CDADC1, ASB9, KIDINS220, GTF3C4, TRAPPC11,
RMP64, PIGM, RIGI, KIF6, ZFP90, PTTG1IP, KNL1, ESRRB, ITGB3BP, ZNF266, FFAR3, NEGR1, GART, PIDD1, FGB, XAF1, GRHPR, BTG3, CCNY, IQCE, WEE1, PABPC5, NDUFB7, WDR74, JAZF1,
SOFU1, ZNF564, FLT1, PARP14, ZFP41, LPAR3, FAM209A, LSM11, CAND1, SRP68, AKNAD1, TACC1, ATE1, RPL32, USP40, TDRD9, PPP2R2D, MEA1, GTPBP2, GSTM3, DEFB123, MEOX1, TMEM200B, MMUT, SPATA31A7,
PCNX4, IGFBPL1, PEG10, DRD5, SEPTIN12, AGPAT3, ITLN1, TMPRSS2, FAM209B, UBR7, SOHLH2, SESN2, SUPT20H, DMRTA2, TMEM135, UHMK1, SPACA1, PAAF1, CBY2, CARS1, MRM1, WDR41, STX2, RPL10L, ZXDC,
TPK1, DEFB107A, CPXM2, PTGR3, ZDHHC20, NOP16, ADAM30, GDPD5, TMEM51, CTAGE1, NSMCE3, WSCD2, HELLS, MOSPD2, CHMP4B, STX7, USP46, ZNF676, CLDND2, RTTN, SLC9A9, RFX3, REEP1, KIF22, ALMS1,
OTUD4, MFSD6L, ZNF275, BLTP1, PRMT5, ZNF548, UPP1, PELI2, HMX2, FNTB, DCAF1, DMRTB1, LYPLA2, ACTL6A, KIAA1217, RPL15, SLC30A4, DKKL1, TMEM147, OR2T2, ATXN3, RCC1, LAMP1, SHMT2, TC2N,
GPATCH4, GPN1, INSL6, OSGIN1, NASP, ARHGEF39, ZNF714, ASXL2, ATG12, CC2D1B, SPCS2, ISY1, CCDC110, FBXW5, EFCAB5, ZNF415, FBF1, SLC41A2, MTMR6, DIPK2A, SMIM12, TEX28P2, EBF1, CLCN3, CFAP46,
EPPIN, ERCC2, TBX1, PTPN2, SFRP4, DENND1B, ZNF611, CARS2, DCP1B, GLB1, TMEM185A, LMBR1L, UMODL1, NUS1, SLC35G3, PRKD3, CHEK2, GPR87, HSD11B1L, FBXO17, MLF2, KIF18B, GNPDA1, RPL37A, LEF1,
TSPY1, LETM1, PCDHB7, ZNF251, ZNF264, ESRP1, GNPTG, USP20, KIF2B, DNAJB13, PDGFC, MLPH, ARF6, TMEM167B, MTMR9, WFDC11, DSG4, EVA1A, GPAT4, ATG9A, NACA, CDH13, ISL1, SPINT2, SNAP23,
SERPINH1, TMPPE, ZFYVE1, RNF212, PIGF, SMCP, FCGR2A, ASB17, MAP2K7, ATP5F1A, XPO5, SPDYE3, M1AP, TRIM36, ADPGK, SPATA2, DIXDC1, THOP1, ZNF606, SIGLECL1, CNTN3, UGT8, ZNF595, PRL, RHEBL1,
OR6X1, TBC1D14, CCDC92, B4GALNT2, ADPRHL1, THBS1, IL4R, APOLD1, OR9K2, EIF2B4, MICAL3, FOXA1, ARFGEF1, ZNF267, EPCAM, DCTN5, NOP53, DGAT2, ZFP36L1, FANCE, MMP16, PPP1R42, CLDN14, TUBGCP5, NRP1,
BRDT, IL7R, RILP, PPFIBP2, GRK2, PGLYRP2, PDE8B, AFG2A, CMTM1, RAN, MMP23B, LANCL2, COQ8B, RFESD, KIF2C, GRM1, AGR2, COA6, NEK2, NT5DC1, DNAH3, CALHM6, ZBTB33, DYNC2LI1, SIRT4,
NRK, MRPL20, HDAC11, ADK, GCC2, B4GALNT3, LRRC37B, BDP1, NBEA, RINT1, ACADSB, DIO2, NCLN, ZNF479, ODF2, ZNF692, ACTRT2, ASRGL1, ZNF485, METTL15, SH2D4A, TAF6L, DENND2C, PNKP, CSRP3,
PNLDC1, CLEC4M, IGSF11, ASCC1, TECPR1, TXLNA, NGRN, DMC1, LUZP4, HDHD5, CSTF1, KRT72, PPP6R1, PLCL2, CEP43, TMEM127, ZNRF2, BMP2K, RNF138, PLEK2, HYPK, CCDC91, AKAP4, RPS12, DNTT,
KIF18A, S1PR5, DEPDC7, RHBDD1, ARHGAP11B, TUBG1, DAZ4, RNF145, INCENP, ATL3, FXYD1, RBM7, SORT1, HPX, SHPK, POLB, TMEM220, APLP1, ANKRD27, EP400, CIP2A, Q96MC4_HUMAN, UBL3, PPM1E, HOMEZ,
ZCCHC13, ZNF510, CATSPERG, SLAMF8, ZNF433, OVGP1, ARGLU1, STOML1, RAB29, TBC1D16, CSNK1A1L, FHL5, ZER1, SUGP1, DEFB125, FITM2, ANGPTL2, WDR48, SMOC2, RSPH1, PRSS37, TEKT5, RNF168, GLCCI1, CELF1,
TSLP, IQCN, SNX31, NUP210L, RBL1, DNAH1, NSD2, IFT80, NANOGP1, PAPOLB, CUL7, EIF2AK1, SDF2, RPS19BP1, WIPI1, GBP4, ULK4, LYPD4, CHST9, CWC22, ULK2, GSTK1, ZNF724, RAE1, ALDOA,
FRMD8, NR6A1, LRRC3B, IFT38, MTR, PSMD5, ASZ1, SVEP1, AOPEP, CFAP45, MAMSTR, TAF7L, GUK1, RIMKLB, OR10S1, AP4E1, NUP58, IRF9, PLAGL2, GPRC5B, SCYL1, HDAC6, ANAPC2, TRIM37, SCAND3,
SEC63, ZNF334, ZNF585B, GALNT7, RNF17, FRAS1, SLC35E1, IL22RA2, CNKSR2, RGPD1, KDM3A, TRIM14, ANLN, HDAC5, RAD51, KCMF1, CETN3, S1PR3, LSG1, HRG, ADSS1, ZSWIM2, STARD5, RPL12, SCUBE3,
TSHZ3, MELK, RANBP3, ROPN1L, B3GNT2, OR8D2, ZNF829, ZNF608, OR13A1, PRDM4, ASB5, KDM5A, RNF148, BICDL1, SLC9B2, WDR45, SYT8, LDHAL6B, MLLT6, OR8B8, GDF6, PSMD12, PSMA6, MEIS3, PSME3IP1,
TECR, RAG1, FRMPD1, STAP2, VARS1, OR1Q1, FGFR1, PCNP, PRPS2, USP9X, POC5, TXNRD1, TNS2, CCNB3, CHEK1, COL13A1, XK, WNT7B, GSTM1, ELAVL2, SOD2, PLEKHG4, LMBRD2, DYM, ARL6,
PIF1, OR4M1, PCGF6, CUL3, LRAT, EFCAB6, SLC10A1, KCNE1, BRAT1, BBC3, MED25, NAT10, TMEM54, OR2M4, H1-7, MTNAP1, MCM10, SPO11, TSHZ2, MZT2A, PDIK1L, MRTO4, FBXO8, C18orf32, TUBB6,
EQTN, ADAMTS13, HAUS1, CTNNBL1, USP43, CAB39, SLC24A5, SOX6, OR9A4, PPP6R3, DLG4, DLD, ERI2, UBTF, CFAP54, EXOC3L2, TMED5, SCML4, KDM4C, RXYLT1, SPATA20, SH3RF2, ARV1, WNT1, CAMSAP3,
HADHA, PPP3R2, OR56A4, PYGO2, SLC46A3, RAB4B, SLAMF1, MDH1B, ZDHHC21, MSH2, SNRNP27, RTN4, SLFNL1, SAMD4B, PCM1, KAT2A, RHEB, HOXA5, HHEX, ESF1, DSE, FAM184A, ARL4D, EVA1B, OR7D4,
RNASEH2B, GRPR, NEK8, MYT1L, CDYL, SIRT1, PSMA5, MSH4, CHPT1, TRIM49C, TMTC1, AK4, GOT1L1, FIGNL1, SACM1L, CEP120, CPEB3, ETV2, PPP1R21, NCBP1, MTFMT, FREM1, RPTOR, GLIPR1L2, KTN1,
UGCG, IPPK, GOLGA8G, CCDC90B, SHB, FAM107A, OR1J4, ADPRM, SLC8A2, NEFH, ZSCAN2, ZNF227, ISYNA1, SPATA31B1P, SEPTIN1, STK25, RNH1, RNF38, TEX35, MBNL1, LAMP5, CACHD1, SMG6, ZNF160, ZNF841,
CCDC88A, DCTN4, ANXA5, TOPBP1, TMEM63B, SEPTIN2, RALGAPB, DDX55, FAM241B, RSPH9, SCEL, TIPARP, TEKT2, GALE, DDX19B, TP53TG3B, OPN3, ABCA8, SEMA3D, VPS35L, TCP11, BCL2L13, GPI, SLC6A6, TNRC6B,
EMC1, TRPV1, LIMS1, EPRS1, ATXN7, CLIC4, LGI4, CDC42EP1, PPP3CC, OR4F6, KLHL10, SEPSECS, CFAP58, ZNF146, FSCN3, NTMT1, CYP2U1, HOOK1, RB1, PITPNB, EFCAB10, EHMT1, WIPF2, TGFB1I1, ATP11C,
VAMP2, UBE2D4, MGARP, RACK1, ZNF84, LIN7B, SCPEP1, PRKAA1, GNG5, INTS8, CATSPER2, IMPACT, GHDC, DNAJB8, CLUH, FOXD4, FGF18, SPANXC, TSPAN17, MTG2, TM7SF2, TTLL4, GTF2IRD2, S100A2, SPACA7,
CCAR2, WAC, HNRNPAB, CASP1, EPPK1, KLRK1, MAPK15, PRSS58, NACA2, EEF2, RNF217, SPHK1, SYNJ2, NPM1, SYNJ2BP, H3BT92_HUMAN, NRROS, PTMA, GPHN, TLK1, TDRD12, CFL1, RPL21, TMEM100, HSPB7,
CCDC81, GRAMD1C, IGLL1, DAOA, CLTC, OR51G1, NUBP2, RFX1, PLLP, PPM1J, WDR44, SERPING1, GRB10, ARID2, ATP8B3, TADA3, HUWE1, SBF1, CTNS, NXF3, SDCCAG8, SV2B, YQ013_HUMAN, MBTPS1, CCDC93,
CENPC, XBP1, HSPB1, TTC21B, GALC, GMCL1, SLC2A4RG, KRAS, ADAM2, VWA5B1, TM4SF19, IL4I1, PCP2, CBLB, BCAR1, C2CD2, RNF44, ZFP69, NBPF12, MARCHF8, OBI1, ANKRD7, PIGY, RADIL, SGMS1,
MBD4, MORC1, ZNF419, SNN, ZMPSTE24, ARNT, MOB2, NLRP5, FGGY, HM13, APPBP2, RBM15, POGZ, ANAPC7, YWHAZ, RBM46, PRSS50, TP53TG3C, PRPF4, DHRS1, ABT1, ANKAR, POU4F2, SIRT7, EML6,
PREPL, KIAA1549, SETD9, CDY1, PAPLN, PXN, EMILIN3, RPUSD4, PARPBP, RNPC3, AQP5, RO60, DNAH2, PTCD1, NBR1, WDR62, ADGRF4, KDM2A, OSER1, GRB7, SUCO, XRCC2, GNRHR, MRPL36, PRELID1,
SKA3, CMTM6, EGLN2, REEP4, UAP1, HMBOX1, HERC6, GORASP2, OSBP2, SPOCD1, RNASE11, RPS14, DEFB118, P14, PNRC2, YTHDF1, IVNS1ABP, SIMC1, SAXO4, ATPAF1, HARS1, THPO, TAC1, MFSD2A, SUPV3L1,
PFKFB3, DNAJC15, SSNA1, SMARCA5, LIMS2, TOMM40, TESMIN, WDFY3, CATSPERE, EDEM1, ZNF501, PTRH2, ANKLE2, PNP, PODN, MYBBP1A, ORAI1, CPSF2, TMEM234, IGSF1, CTPS1, H2BC1, SLC6A16, TTPAL, LIN7A,
UNK, PM20D2, RASA1, CASP4, ZNF454, DDX53, MS4A6E, UBE2L3, MED20, ITGB1BP1, SRSF2, GNS, THSD4, CSN3, OR52E8, YTHDF2, RBMY1A1, PTPN3, ELP4, ZFAND4, ARFIP2, CHPF, TMEM117, SMAP1, TCP10L2,
CSN1S1, CPLANE1, NCOA2, C20orf141, PPP1R12C, UBE2D3, SPANXD, ASB14, ZNF732, SSX3, ULBP3, NME9, NELFB, BUB3, FANCB, GRSF1, PIK3IP1, GLIS3, CUL5, ZNF532, TM2D2, CXCL16, ZNF652, DDI1, SHMT1,
TOPAZ1, GSDMD, WBP2NL, SLC12A4, PLK4, ZBTB14, NEK5, FAM9C, DPPA3, MYOCD, ERGIC1, DBF4, MIOS, COX6B2, RIC8B, KLK5, BPIFB1, CUL4B, SGSH, CLEC3A, CPEB1, BOD1, DAGLB, PRPS1L1, MPP7,
PDSS2, MTX2, SLC35A5, H3-4, RMDN2, UBR3, ZBBX, MED23, CD2BP2, PCGF5, SNAP91, ME1, SRRT, CYP2A6, TBX6, USP12, MACROD2, FBLIM1, PROCA1, ERN1, HTR2A, CCN5, TMEM198, ZNF746, TMC2,
TMEM239, ORC6, TASOR, ZNF839, DUSP15, SIRPD, PRKAR2B, CCDC87, CTTN, TUBD1, SYCE1, PRKN, LEFTY2, NUP160, TLE4, CAMP_HUMAN, SGF29, CCDC14, PRDM9, MAOA, DYNLRB1, MEF2B, TYRO3, TMEM217, EIF6,
USP9Y, LDAF1, BAZ2B, NUDT1, ALKBH7, CCNL2, NPNT, TPD52L2, NUP85, CDC50CP, NEK4, DNAH7, ADCYAP1, NUTF2, AGFG1, EIF4B, PIK3C3, PSMD14, PPP6R2, PRPF6, RXRA, TALDO1, ATRIP, DCAF13, INPP4A,
LSM14B, DNAJC5B, BAG3, DHODH, HENMT1, OTUD7B, TDRD7, PTPRU, NUDT12, KIF21A, CD47, SNRNP48, SF3B3, BTN3A3, POLR1G, TWF1, KLF17, GALNTL5, SETDB2, PALB2, SSUH2, CLN3, PCDHGA11, ZCCHC14, CLU,
TP73, KANK2, PAOX, NISCH, ACRV1, ZKSCAN8, NPL, ATP6V0A1, UBAP1, PXT1, IGFBP7, SERINC2, SLK, SLC60A2, SLC25A31, SNX1, NEMP2, CRY1, PNPLA8, SHKBP1, VPS51, CGAS, SLIT3, EPHB4, PCMTD1,
RPLP2, SHTN1, ACSL1, ZP2, ZNF202, ZNF555, ZNF627, PDXK, MRTFB, TXNRD2, DHX36, CLPB, KATNAL2, MTHFD1L, RAD9A, ASXL3, COA3, AMPD2, RPS8, ABCC12, GEMIN4, TRIM42, ZFYVE19, PRKCH, TBCE,
ALKBH6, SH2D3C, SDC1, CFAP65, DPEP3, SVIP, NBPF4, ASMTL, ARL1, MTUS1, CFAP70, SIRT2, PSMA3, FHOD3, MCCC2, RBMXL2, ARHGAP45, ACYP2, TARS1, FANK1, GMPS, TMEM231, FGFR2, CREBRF, ZNF678,
NPFF, PXYLP1, C14orf93, LMNTD1, MRGPRX3, NFX1, TXNDC2, NOX4, SPIN2B, PLCG1, CT83, PRPF8, VEGFA, HMGA1, HHAT, ASB7, SEC61A2, SEPTIN14, USP38, CCDC59, USP44, KRR1, ZC3HC1, TTLL7, ACSBG2,
OR5K1, ZNF10, CEP85L, HSD11B1, PAPOLA, ZNRF1, HERPUD2, GPAT2, RBMXL3, MTA3, SHARPIN, SNTB2, PREX2, PBK, CLGN, OR52H1, RETREG2, ZMAT2, MCAT, RGS22, ATP8B2, MYO7A, LIMS3, ATP2C1, DSG1,
OR5H14, TUBGCP3, DNAH10, KRI1, REEP6, NAGPA, NXF2B, MOV10L1, ATF7IP2, DCXR, BAHD1, PSMA8, RAB11FIP3, MYLK, TBC1D13, ZNF282, TPTE2, TJAP1, CPD, GPR137, SRPK3, PARP12, INTS7, DNAH11, SAXO1,
SPATA31A3, FATE1, CCDC13, CRYGD, TCP1, CNOT2, LLGL2, PACSIN2, USP19, PHLDB3, SLC36A3, CTDP1, ZNF730, TIGD5, PAFAH1B2, NUDT10, EFR3A, ARHGAP12, SCNN1D, GORAB, TTBK2, RBM14-RBM4, SPIRE1, OGFOD1, RAI14,
WWP1, PRRC1, PUDP, HSD3B7, L3MBTL4, DCAF4, MS4A14, CST9L, PELP1, UGGT2, H2AC1, RNF31, CYP39A1, ZFP91, ZNF346, FERRY3, CDK14

Identifier: BTO:0000254
Parent terms: is a endocrine gland; part of female reproductive system
Child terms with annotated genes: breast (414); gonad (3755); ovary (681)
